# regulation of B cell activation

Organism: Rattus norvegicus
Source: Gene Ontology annotations
Aspect: biological process
Evidence codes: IBA biological aspect of ancestor; IEA electronic annotation; ISO sequence orthology

Any process that modulates the frequency, rate or extent of B cell activation.

Genes annotated directly (6):
- Cd19 (CD19 molecule): involved in, IEA; ISO
- Il10 (interleukin 10): involved in, IEA; ISO
- Themis2 (thymocyte selection associated family member 2): involved in, IEA; ISO
- Btk (Bruton tyrosine kinase): involved in, IEA
- Tlr9 (toll-like receptor 9): acts upstream of or within, ISO
- Ppp2r3c (protein phosphatase 2, regulatory subunit B'', gamma): acts upstream of or within, ISO | involved in, IBA

Further genes annotated to more specific terms (137):
- Siglecg (sialic acid binding Ig-like lectin G)
- Pms2 (PMS1 homolog 2, mismatch repair system component)
- Slc39a10 (solute carrier family 39 member 10)
- Cd27 (CD27 molecule)
- Rif1 (replication timing regulatory factor 1)
- Tirap (TIR domain containing adaptor protein)
- Il13 (interleukin 13)
- Mmp14 (matrix metallopeptidase 14)
- Btla (B and T lymphocyte associated)
- Wnt3a (Wnt family member 3A)
- Cd24 (CD24 molecule)
- Syk (spleen associated tyrosine kinase)
- Flt3 (Fms related receptor tyrosine kinase 3)
- Kmt5b (lysine methyltransferase 5B)
- Mif (macrophage migration inhibitory factor)
- Ctla4 (cytotoxic T-lymphocyte-associated protein 4)
- Fcgr2b (Fc gamma receptor 2B)
- Tnfsf13b (TNF superfamily member 13b)
- Tnfrsf13c (TNF receptor superfamily member 13C)
- Mir181b1 (microRNA 181b-1)
- Mad2l2 (mitotic arrest deficient 2 like 2)
- Card11 (caspase recruitment domain family, member 11)
- Tnfrsf21 (TNF receptor superfamily member 21)
- Cyld (CYLD lysine 63 deubiquitinase)
- Tnfaip3 (TNF alpha induced protein 3)
- Lyn (LYN proto-oncogene, Src family tyrosine kinase)
- Cd28 (Cd28 molecule)
- Id2 (inhibitor of DNA binding 2)
- Pagr1 (Paxip1-associated glutamate-rich protein 1)
- Akirin2 (akirin 2)
- Il2 (interleukin 2)
- Msh2 (mutS homolog 2)
- Bad (BCL2-associated agonist of cell death)
- Ndfip1 (Nedd4 family interacting protein 1)
- Cd40lg (CD40 ligand)
- Tnip2 (TNFAIP3 interacting protein 2)
- Nod2 (nucleotide-binding oligomerization domain containing 2)
- Nckap1l (NCK associated protein 1 like)
- Atad5 (ATPase family, AAA domain containing 5)
- Spi1 (Spi-1 proto-oncogene)
- Peli1 (pellino E3 ubiquitin protein ligase 1)
- Ephb2 (Eph receptor B2)
- Mir150 (microRNA 150)
- Ptpn6 (protein tyrosine phosphatase, non-receptor type 6)
- Cd22 (CD22 molecule)
- Mir181b2 (microRNA 181b-2)
- Exosc6 (exosome component 6)
- Mir185 (microRNA 185)
- Il27ra (interleukin 27 receptor subunit alpha)
- Laptm5 (lysosomal protein transmembrane 5)
- Pcid2 (PCI domain containing 2)
- Tbc1d10c (TBC1 domain family, member 10C)
- Foxp3 (forkhead box P3)
- Foxj1 (forkhead box J1)
- Zfp36l2 (zinc finger protein 36, C3H type-like 2)
- Zfp36l1 (zinc finger protein 36, C3H type-like 1)
- Il21 (interleukin 21)
- Tlr4 (toll-like receptor 4)
- Cdkn1a (cyclin-dependent kinase inhibitor 1A)
- Cd81 (Cd81 molecule)
- Casp3 (caspase 3)
- Nsd2 (nuclear receptor binding SET domain protein 2)
- Bmi1 (BMI1 proto-oncogene, polycomb ring finger)
- Clcf1 (cardiotrophin-like cytokine factor 1)
- Tcf3 (transcription factor 3)
- Cd38 (CD38 molecule)
- Irs2 (insulin receptor substrate 2)
- Prdm1 (PR/SET domain 1)
- Mnda (myeloid cell nuclear differentiation antigen)
- Mef2c (myocyte enhancer factor 2C)
- Cd40 (CD40 molecule)
- Tnfsf13 (TNF superfamily member 13)
- Supt6h (SPT6 homolog, histone chaperone and transcription elongation factor)
- Pawr (pro-apoptotic WT1 regulator)
- Exosc3 (exosome component 3)
- Stat5b (signal transducer and activator of transcription 5B)
- Paxip1 (PAX interacting protein 1)
- Slc15a4 (solute carrier family 15 member 4)
- Stat6 (signal transducer and activator of transcription 6)
- Pkn1 (protein kinase N1)
- Bcl2 (BCL2, apoptosis regulator)
- Il5 (interleukin 5)
- Atp11c (ATPase phospholipid transporting 11C)
- Tp53bp1 (tumor protein p53 binding protein 1)
- Atm (ATM serine/threonine kinase)
- Il4 (interleukin 4)
- Il6 (interleukin 6)
- Ifng (interferon gamma)
- Tfrc (transferrin receptor)
- Shld3 (shieldin complex subunit 3)
- Shld2 (shieldin complex subunit 2)
- Cdkn2a (cyclin-dependent kinase inhibitor 2A)
- Sash3 (SAM and SH3 domain containing 3)
- Hmces (5-hydroxymethylcytosine binding, ES cell specific)
- Kmt5c (lysine methyltransferase 5C)
- Mlh1 (mutL homolog 1)
- Sh3kbp1 (SH3 domain-containing kinase-binding protein 1)
- Shld1 (shieldin complex subunit 1)
- Ptprc (protein tyrosine phosphatase, receptor type, C)
- Tnfsf4 (TNF superfamily member 4)
- Tyrobp (transmembrane immune signaling adaptor Tyrobp)
- Parp3 (poly (ADP-ribose) polymerase family, member 3)
- Il2rg (interleukin 2 receptor subunit gamma)
- Cd300a (Cd300a molecule)
- Il7 (interleukin 7)
- Il13ra1 (interleukin 13 receptor subunit alpha 1)
- Slamf8 (SLAM family member 8)
- Ada (adenosine deaminase)
- Sfrp1 (secreted frizzled-related protein 1)
- Hmgb3 (high mobility group box 3)
- Cd320 (CD320 molecule)
- Ticam1 (TIR domain containing adaptor molecule 1)
- Fas (Fas cell surface death receptor)
- Ddrgk1 (DDRGK domain containing 1)
- Tbx21 (T-box transcription factor 21)
- Aplf (aprataxin and PNKP like factor)
- Xbp1 (X-box binding protein 1)
- Bcl6 (BCL6, transcription repressor)
- Prlr (prolactin receptor)
- Tgfb1 (transforming growth factor, beta 1)
- Chrnb2 (cholinergic receptor nicotinic beta 2 subunit)
- Inpp5d (inositol polyphosphate-5-phosphatase D)
- Ikzf3 (IKAROS family zinc finger 3)
- Cd74 (CD74 molecule)
- Gpr183 (G protein-coupled receptor 183)
- Ahr (aryl hydrocarbon receptor)
- Stat5a (signal transducer and activator of transcription 5A)
- Rc3h1 (ring finger and CCCH-type domains 1)
- Nfam1 (NFAT activating protein with ITAM motif 1)
- Samsn1 (SAM domain, SH3 domain and nuclear localization signals, 1)
- Nfatc2 (nuclear factor of activated T-cells 2)
- Tnfrsf4 (TNF receptor superfamily member 4)
- Tnfrsf13b (TNF receptor superfamily member 13B)
- Mzb1 (marginal zone B and B1 cell-specific protein)
- Bank1 (B-cell scaffold protein with ankyrin repeats 1)
- Il4i1 (interleukin 4 induced 1)
- Vav3 (vav guanine nucleotide exchange factor 3)

Identifier: GO:0050864
Synonyms: regulation of B lymphocyte activation; regulation of B-cell activation; regulation of B-lymphocyte activation
Parent terms: is a regulation of lymphocyte activation
Regulates: regulates B cell activation
Child terms with annotated genes: regulation of B cell proliferation (73); regulation of isotype switching (41); regulation of B cell differentiation (35); negative regulation of B cell activation (36); positive regulation of B cell activation (91)
